ZNF701 (zinc finger protein 701)
Homo sapiens, ChEA3 tissue library, breast

Content: genes co-expressed with the factor in samples of this tissue

Co-expressed genes (300):
PTGR2, ZNF619, ZNF28, ZNF525, ZNF417, RBBP5, CCDC141, ZNF224, ANKRD42, DNAJC28, CAPN7, TRUB2, ZNF736, AC002543.2, ATF7IP2, RP11-462D18.2, GUSBP2, TYW5, IGHVII-44-3, ZNF782, RPL3L, NPAT, ZNF616, RBBP6, ZNF468,
ZNF208, SUCLG2P4, ZNF681, PCDHB11, RP11-849H4.2, CEP76, ASB4, AC141586.5, VPS54, RP11-157K17.5, RNF103, ZNF100, ZNF43, ZNF551, RP11-428G5.7, TXK, RP11-75L1.2, ZNF530, ZNF891, ZNF714, CEP135, KBTBD8, TPM3P9, SPATA6L, GRM7,
ZNF876P, SERPINB10, WI2-89927D4.1, ZNF765, C2orf92, RPL21P123, IRF4, ZNF726, CTD-2245F17.3, CYP20A1, RLIMP1, RPL23AP15, MTCO1P30, RP11-65J3.6, IKZF3, ZNF808, GPR155, KLHL28, RP11-259F16.3, ING5, INPP5B, AC020550.7, IGLVV-58, MBD5, HNRNPA1P3,
VPS13B, UBE2Q2P2, METTL6, ZNF200, LCK, LDHAL6A, GEN1, SEPTIN12, OR10V3P, RP11-9J18.1, ZNF836, NIFKP6, PRDX2P4, OR10Z1, RPS12P28, ZNF736P1Y, TMEM41A, LYPLA1P3, SMIM35, RPS15AP18, TAS2R40, RP11-484D4.3, ZNF480, AC000077.2, NDUFA5P7,
OR5D2P, ZNF430, THAP6, BIRC8, RP11-762H8.2, ENTPD1, SUV39H2, PDILT, USP37, CEP57L1P1, XXBAC-BPG181M17.5, MCM9, ZNF724, RBM48, NPM1P33, RPL18AP15, RP11-326C3.4, MDGA2, CEP85L, ZNF594, CNTNAP5, ALG10B, RP11-325E14.2, FAM106A, ZNF93,
ARID2, TRAV36DV7, HSPA13, FCRL6, RP11-106D4.3, AC002486.2, SDHAF4, GRIK5, ATAD2B, PHLPP2, DGKE, PRDM14, STX17, PIGUP1, ZNF267, HSFY2, PHC3, USF3, MGA, SLC15A2, RP11-405A12.1, RPS16P8, SEMG2, MTCO3P1, ZNF761,
RPL5P22, ZNF566, TCF24, ZNF772, ZNF160, NPM1P48, RP11-574K11.31, RP11-779O18.2, IQCB2P, OR5BN2P, ZNF778, MISFA, MTPAP, NPM1P45, DBR1, GPR150, ZFYVE26, RP11-244H3.4, SIRT1, ZNF487, RPL23P10, NOP56P3, SCHIP1, PCDH15, ZNF253,
RPL23AP61, GCNA, RP11-705C15.2, VAMP1, PAAF1, CALM1P2, UBN2, MPHOSPH9, ZNF816, TAMM41, STPG2, CD28, ZBTB37, ZNF708, ANKRD44, TRGV10, CHRM5, UBA52P6, RPS26P13, INIP, SBNO1, MDS2, RP11-43F13.1, YWHAZP4, MTND5P14,
TAPBPL, VN2R3P, AC068522.4, RP11-232L2.1, NPM1P18, RP11-624J6.2, ARGFXP2, ABRAXAS1, LRRTM2, ATP6V0E1P1, CCDC162P, NPM1P31, LCA5L, CTSLP2, RP11-81M19.1, PUS7L, RP11-358L22.2, CEP350, GDAP2, USP15, ZNF600, CEP63, RP3-405J10.5, STXBP2, ZFP42,
ZNF615, GPATCH1, MYO18A, SMG1P4, NPM1P12, PCBD2, ANKRD34A, DPP10, ZFP14, ATXN7, CFL1P1, ASZ1, ZNHIT3, CALM1P1, FABP2, SCAI, MDM4, PCDHB13, KMT2A, RP11-621K7.1, SLC35D2, ZNF250, TMEM161B, ZNF211, USP8,
FBXW7, ZFP30, YAF2, ZNF564, RP11-204C16.4, REL, RP11-696N14.3, TTC5, ZNF544, FAM227A, RPS26P8, ZNF440, IPO5P1, BRCA2, ARSF, AC136289.1, USP9YP21, ZNF419, CLEC2D, RALGAPA1, MTMR12, TSGA10, AC092881.1, RP11-85G20.1, CNOT2,
MYNN, HTR4, RP11-115L11.1, ZNF148, ZNF611, WDR5B, TBCK, LRRC43, CA5B, RPS14P8, GMFG, CLLU1, RP11-449H3.3, HSPD1P2, RP1-303A1.1, ZNF813, NPM1P35, IRAK1BP1, RP11-644F5.10, CCP110, CASP16P, NPM1P46, DNAL1, ZNF766, RP11-267J23.4
